Organism: Xenopus tropicalis
Source: Alliance of Genome Resources disease annotations
Evidence codes: IEA electronic annotation

Associated genes (26):
- vegfb (vascular endothelial growth factor B): implicated via orthology, IEA based on Vegfa (Rno)
- calu (calumenin): marker via orthology, IEA based on CALU (Hsa)
- timm44 (translocase of inner mitochondrial membrane 44 homolog): marker via orthology, IEA based on TIMM44 (Hsa)
- col6a3 (collagen type VI alpha 3 chain): marker via orthology, IEA based on COL6A3 (Hsa)
- pdgfb (platelet derived growth factor subunit B): marker via orthology, IEA based on PDGFB (Hsa)
- rbp4 (retinol binding protein 4): marker via orthology, IEA based on RBP4 (Hsa)
- enpp2 (ectonucleotide pyrophosphatase/phosphodiesterase 2): marker via orthology, IEA based on ENPP2 (Hsa)
- pparg (peroxisome proliferator activated receptor gamma): implicated via orthology, IEA based on PPARG (Hsa)
- cat.2 (catalase, gene 2): marker via orthology, IEA based on CAT (Hsa)
- serpinf1 (serpin peptidase inhibitor, clade F (alpha-2 antiplasmin, pigment epithelium derived factor), member 1): implicated via orthology, IEA based on SERPINF1 (Hsa)
- cat.3 (catalase, gene 3): marker via orthology, IEA based on CAT (Hsa)
- adipoq (adiponectin, C1Q and collagen domain containing): marker via orthology, IEA based on ADIPOQ (Hsa)
- il6r (interleukin 6 receptor): marker via orthology, IEA based on IL6R (Hsa)
- ccn1 (cellular communication network factor 1): marker via orthology, IEA based on CCN1 (Hsa)
- slit2 (slit guidance ligand 2): marker via orthology, IEA based on SLIT2 (Hsa)
- coro1c (coronin 1C): marker via orthology, IEA based on CORO1C (Hsa)
- map3k8 (mitogen-activated protein kinase kinase kinase 8): marker via orthology, IEA based on MAP3K8 (Hsa)
- srsf6 (serine/arginine-rich splicing factor 6): implicated via orthology, IEA based on SRSF6 (Hsa)
- ptpn1 (protein tyrosine phosphatase non-receptor type 1): marker via orthology, IEA based on PTPN1 (Hsa)
- vegfa (vascular endothelial growth factor A): implicated via orthology, IEA based on Vegfa (Rno)
- serpine1 (serpin peptidase inhibitor, clade E (nexin, plasminogen activator inhibitor type 1), member 1): marker via orthology, IEA based on SERPINE1 (Hsa) | implicated via orthology, IEA based on SERPINE1 (Hsa)
- kdrl (kinase insert domain receptor like): marker via orthology, IEA based on FLT1 (Hsa)
- cald1 (caldesmon 1): marker via orthology, IEA based on CALD1 (Hsa)
- bcor (BCL6 corepressor): implicated via orthology, IEA based on BCOR (Hsa)
- col5a2 (collagen, type V, alpha 2): marker via orthology, IEA based on COL5A2 (Hsa)
- cat (catalase, gene 1): marker via orthology, IEA based on CAT (Hsa)

Disease: proliferative diabetic retinopathy
This advanced, severe stage of diabetic retinopathy mainly occurs when many of the blood vessels in the retina close, preventing sufficient blood flow. In an attempt to supply blood to the area where the original vessels closed, the retina responds by growing new blood vessels, which is called neovascularization.
Identifier: DOID:13207
Synonyms: High risk PDR; High risk proliferative diabetic retinopathy; High risk proliferative retinopathy; PDR
Parent terms: is a diabetic retinopathy
